Organism: Homo sapiens
Source: Enrichr library ARCHS4 TFs Coexp
Set type: genes whose expression correlates most with the named gene across public RNA-seq samples
Resource: http://amp.pharm.mssm.edu/archs4

Genes (299):
TMEM154, RELL1, OSBPL8, CLTC, CSDE1, JMJD1C, ADAR, STARD5, SLC6A6, HECTD1, BLTP1, NOP9, NIPBL, TMPO, MAP3K1, PDS5A, ISY1-RAB43, ARL5A, HAPSTR1, MBNL1, KDM5C, CHD1, AHR, WDR26, OGFRL1,
RIC1, TNKS2, TLR1, TASOR2, SORL1, MED13, SNRK, MARCKSL1P1, KAT6A, WIPF1, SFPQ, AFF1, VCAN, NOTCH2, RLIM, KLF13, GVINP1, ANKRD13A, LRRK2, SMAD4, OPA1, ARFGEF2, ITSN2, DHX15, TEP1,
SPOPL, RCOR1, DENND11, DNAJC13, GNA13, NAP1L4P1, SMG1P2, DDX17, ZBTB1, LYST, MARCHF7, MAN2A1, CHST15, HNRNPK, TRANK1, CANX, USP15, ACIN1, CAPRIN1, PLCG2, NUP205, NR3C1, ARL5B, GABPA, SCAF8,
RASSF2, TNPO1, RASSF3, TLR4, NRAS, CDKN1B, SETX, PELI1, RICTOR, ATXN7, DIP2B, TRAPPC10, ZZEF1, USP24, NCOA2, FOSL2, TPT1, LRBA, HNRNPU, MXD1, SOS2, MAP3K3, GPCPD1, RBM12, PRKDC,
FGL2, ATG2B, PTPRJ, AC013264.1, GOLGA5P1, PARP8, WAPL, NSD1, ESYT2, SF3B1, TRIP12, SMCHD1, TBC1D14, PARP14, MORC3, ERBIN, HERC1, GCA, SPCS3, CTSS, IQGAP1, KHNYN, RNF169, ICE1, UBQLN1,
PKN2, DENND5A, UBR5, PIK3CA, ZFP91, GPBP1L1, OTUD4, ZNF267, PARP4, DDX3X, VPS13D, APAF1, OGT, UTRN, PICALM, BACH1, CAB39, BIVM-ERCC5, STK4, PURB, ATP13A3, MCTP2, UBP1, KDM7A, ZBED6,
TLR8, AL109923.1, EMB, LCP1, AHCTF1, DHX9, TUT7, ITPRID2, WASHC4, SNX18, TCF20, RBL2, SLK, UGGT1, RNF149, PDCD6IP, PPP4R3A, TRRAP, ARFGEF1, NUP153, ZDHHC20, RAB8B, NCKAP1L, ACTR2, AHNAK,
SP1, MTPN, PTPRC, MNDA, CNOT1, ITGA4, UBR4, UHMK1, CDK13, PREX1, AKAP13, PCNX1, MAPK14, CHD8, ETS1, RANBP2, IRAK3, RELCH, STRN, PTBP3, NR2C2, CREBZF, DICER1, HIPK1, VPS13C,
PHF3, ZNF217, MOB1A, ATM, STT3B, AGFG1, ZNRF2, ZC3H11A, SRSF1, CTNNB1, KLF3, ANO6, SMCR8, NRSN1, TREM1, IPO7, ELK4, MAP3K2, XPO1, TLR6, KDM3A, DYRK1A, MED13L, MEX3C, MCL1,
KDM3B, BLTP2, TOPBP1, ACTR3, MBOAT1, FBXL3, IGF2R, PBX2, ETF1, VPS13A, NUP50, LRRC37A15P, CYLD, BIRC6, CTD-2207O23.3, DMXL2, CMTM6, JAK1, USP7, TLN1, CEP120, EIF4B, PLXNC1, TM9SF3, ASXL2,
ACAP2, ATXN1L, NIBAN1, RBM12B, NUFIP2, MIB1, PIKFYVE, SPG11, MACF1, IPMK, NCF2, DPYD, NUDT21, USP32, CLEC7A, SSH2, RESF1, LIPN, BTAF1, PTAR1, XPO6, KDM2A, DDX6, SMG1, DMXL1,
CTB-133G6.1, DOCK8, USP34, PCF11, DIDO1, NCOA4, DOCK11, LNPEP, AGO4, RAD23B, ZNF24, RP11-488L18.4, ANAPC1, PPP4R2, DOCK2, VCPIP1, PPP1R15B, TXNIP, PANK3, RALGAPB, TMEM123, TET3, LMNB1, SLC12A6

Gene list: SP3 human tf ARCHS4 coexpression
